# Friedreich ataxia

Organism: Homo sapiens
Source: miEAA, MNDR precursor

microRNAs (14):
hsa-mir-126, hsa-mir-130a, hsa-mir-192, hsa-mir-20b, hsa-mir-10a, hsa-mir-21, hsa-mir-155, hsa-mir-212, hsa-mir-335, hsa-mir-518f, hsa-mir-628, hsa-mir-505, hsa-mir-132, hsa-mir-363
